p70s6k
Homo sapiens, Harmonizome dataset Phosphosite Textmining Biological Term Annotations

Set type: biological term
Association: protein-biological term associations by occurrence of biological term in abstracts of publications describing phosphosite on protein
Measurement: association by text-mining

Genes (47):
ACACA, AKT1, ATF1, BAD, CREB1, CREM, EEF2, EIF2B5, EIF4B, EIF4E, EIF4EBP1, EIF4G1, ELK1, ESR1, FGF2, GSK3A, GSK3B, IGF1R, IL2RB, IRS1, JAK2, JUN, MAPK1, MAPK14, MAPK3,
MAPT, MKNK1, MTOR, PFKFB2, PPP1R9A, PRKAA1, PRKCA, PRKCE, PRKCZ, PTK2B, RB1, RPS6, RPS6KA1, RPS6KA3, RPS6KB1, RPTOR, SHC1, SRC, STAT1, STAT3, TP63, TSC2
